# cellular response to type II interferon

Organism: Bos taurus
Source: Gene Ontology annotations
Aspect: biological process
Evidence codes: IBA biological aspect of ancestor; IEA electronic annotation; ISS sequence or structural similarity

Any process that results in a change in state or activity of a cell (in terms of movement, secretion, enzyme production, gene expression, etc.) as a result of an interferon-gamma stimulus. Interferon gamma is the only member of the type II interferon found so far.

Genes annotated directly (3):
- AIF1 (allograft inflammatory factor 1): involved in, ISS
- PIM1 (Pim-1 proto-oncogene, serine/threonine kinase): involved in, ISS
- WNT5A (Wnt family member 5A): involved in, ISS; IEA

Genes annotated directly: involved in, IEA (13):
CD200, CCL2, IRF8, GAPDH, EPRS1, RPL13A, PDE12, SYNCRIP, DAPK1, CCL5, CAMK2A, IL12RB1, RPS6KB1

Genes annotated directly: involved in, IBA (4):
- GBP1 (guanylate binding protein 1)
- LOC107131333 (guanylate-binding protein 6-like)
- LOC132342100 (guanylate-binding protein 2)
- LOC513659 (guanylate-binding protein 6)

Further genes annotated to more specific terms (5):
- IFNG (interferon gamma)
- IFNGR1 (interferon gamma receptor 1)
- IRF1 (interferon regulatory factor 1)
- STAT1 (signal transducer and activator of transcription 1)
- TYK2 (tyrosine kinase 2)

Identifier: GO:0071346
Synonyms: cellular response to immune interferon
Parent terms: is a response to type II interferon; is a cellular response to cytokine stimulus
Child terms with annotated genes: type II interferon-mediated signaling pathway (5)
